# Bladder epithelial cell, Urine

Organism: Homo sapiens
Source: CellMarker 2.0
Tissue: Urine
Condition: normal

Marker genes (2):
- KRT17 (keratin 17): experiment (PMID 33531352)
- KRT19 (keratin 19): experiment (PMID 33531352)

Papers: Urinary Single-Cell Profiling Captures the Cellular Diversity of the Kidney. Journal of the American Society of Nephrology : JASN 2021 (PMID 33531352)
